GO term: terminal button organization
Species: Macaca mulatta
Database: Gene Ontology annotations
Description: A process that is carried out at the cellular level which results in the assembly, arrangement of constituent parts, or disassembly of a terminal button. A terminal button is the terminal inflated portion of the axon, containing the specialized apparatus necessary to release neurotransmitters.
Identifier: GO:0072553
Synonyms: bouton organization; presynaptic bouton organization; synaptic bouton organization; terminal bouton organization; terminal button organisation
Parent terms: is a presynapse organization
Aspect: biological process
Evidence codes: IEA electronic annotation

Genes annotated directly (1):
- NLGN1 (neuroligin 1): involved in, IEA
